Organism: Homo sapiens
Source: ChEA3, ARCHS4 co-expression library
Content: the 300 genes whose expression follows the factor's most closely across public RNA-seq samples

Co-expressed genes (300):
PUDPP1, RPL3P13, RYR3, SLC25A27, ANKRD31, MTATP6P31, USP32P3, AHCYL2, LGI1, MTHFD2P3, MAPK10, SIGLECL1, REPS1, SCGB1D1, ATXN7L1, RPL9P15, GORASP1, GIP, ADRA1D, ZNF680P1, PIK3C2A, CCND1, RAET1M, OR14I1, ZP1,
CSNK1G2P1, SECISBP2L, CELSR2, UBE2D3P4, SLC35G6, SLC2A3P1, HTR3C, MT4, AARS1P1, STOX1, STIM1, OR1F12P, RPL7P15, PTCD2P2, BBS4, GABRG1, MMP28, SMIM17, SPARCL1, KATNBL1, SDCBP2P1, CYB5AP4, METTL25, SNX19P2, GABRB1,
LYRM1, LRRN3, KCNN3, NR3C2, MROH7-TTC4, SLC24A1, ALG3P1, USP17L10, SGCE, BSCL2, TP53TG3E, TSPYL1, TMEM229A, PGBD4P3, LRRC49, FAR2P3, RPL36P19, NTM, FABP7P2, BLTP2, ELMO2P1, P2RY14, MPPED2, RPL26P20, PDSS1P2,
OR5M12P, AACSP1, VPS25P1, AKAP7, SLC25A6P6, SYBU, GABRA4, ZSCAN5DP, KRT18P34, FAAH, XRCC6P1, CFAP144P1, KRTAP13-1, OR2V2, RFTN1P1, TMEM68, SLC18A1, SOWAHA, TARM1, MROH7, NPIPB7, ZNF529, AQP4, UBE2Q2P4Y, UBE2Q2P5Y,
LNX1, CEACAM22P, NDP, OR4D11, TERF1P3, TMEM176A, RFX6, MED15P9, BSNDP3, DNAJC5B, ANKMY2, HHIPL1, ANKK1, USP24P1, CD177P1, NEU3, MROH5, KLHL3, KHDRBS3, DLG2, ANKRD20A19P, GFRA4, SEPHS2P1, GRIN2C, PIGP,
TRAV7, TUNAR, UBE2Q2P1, AKR1B15, MAN1C1, CDH18, TIMM8BP1, SCRG1, ANGEL2, DNAJB8, OR5M3, CABS1, BAZ2B, NR2C1, PRM3, OR4E2, ST3GAL3, MORF4L1P6, SLC9A4, SPATA31D1, SPATA31C2, C1QBPP2, CCDC158, TAF9P3, PRSS37,
ATP5F1AP10, TBC1D28, SLC7A14, ZNF585B, KCNK16, CAPS2, TP53TG3HP, ZNF546, CHEK2P4, ALG2, SUMO1P1, MZT1P2, CCDC54, RNF151, PEX5L, TPD52L1, NPIPB6, SPATA31D5P, GOLGA6L9, OR2M1P, ATXN3, GOLGA2P3Y, CRX, MTND3P20, GLYCAM1,
IFNA12P, NAA20, ELOCP10, ELOCP34, OR52N1, PSMA6P3, DUSP21, HMGB1P25, PRR30, PDZD11, CST8, MYSM1, OR8I2, NPIPB4, ZSCAN23, SOCS5P5, ZNF660, FBXL2, ADARB2, TMT1B, NUP210P1, GAD2, ALDH7A1, CYP2D8P, RTN4,
RIMBP2, OR2AH1P, TXNDC2, ELOVL2, PPP1R9A, ASPDH, FAM53A, SPPL2C, ABCC8, MORN3, ENTREP2, EVX2, TTC7B, DPH3, MTND3P3, NSUN4, SC5D, CTAGE1, SLC25A1P3, VOPP1, TTC34, OR8K1, TMEM117, GPC5, RAC1P1,
SLC44A2, RPL23AP82, FBXL12, CCDC62, TSPY16P, SLC36A3, PDK3, LMO7DN, GOLGA6A, MAGI2, ADCY2, PCDH9, DIPK1C, PREX2, ESYT3, TMEM61, MS4A14, MANEAL, IQCF6, ARHGAP42P5, TMCO6, ZNF670-ZNF695, KCNH5, SLC22A20P, FAM106C,
NMTRS-TGA3-1, IGHD1-1, IGHD1-14, IGHD1-20, IGHD1-26, IGHD1-7, IGHD1OR15-1A, IGHD1OR15-1B, IGHD2-21, IGHD4-11, IGHD4-17, IGHD4-23, IGHD4-4, IGHD4OR15-4A, IGHD4OR15-4B, IGHD5-12, IGHD5-18, IGHD5-24, IGHD5-5, IGHD5OR15-5A, IGHD5OR15-5B, IGHD6-13, IGHD6-19, IGHD6-25, IGHD6-6,
IGHD7-27, IGHVIII-22-2, TRBD1, TRDD1, TRDD2, TRDD3, MED28P3, TRIM60P10Y, ELOCP4, KRTAP5-14P, ELOCP13, ZNF554, IGHD3OR15-3A, IGHD3OR15-3B, TBC1D3P5, TSPY21P, GLRA1, YWHAEP2, LETM2, IGHD2OR15-2A, IGHD2OR15-2B, MAGEC3, VWA5B1, ZFHX4, AVL9

Transcription factor: PROP1 (PROP paired-like homeobox 1)
